Gene list: Hyaluronan
Organism: Homo sapiens
Source: Harmonizome dataset DrugBank Drug Targets
Set type: drug
Association: protein-drug associations by manual literature curation
Measurement: association by literature curation
Link: http://www.drugbank.ca/drugs/DB08818

Genes (15):
- NCAN (neurocan)
- HAPLN1 (hyaluronan and proteoglycan link protein 1)
- CD44 (CD44 molecule (IN blood group))
- TNFAIP6 (TNF alpha induced protein 6)
- HMMR (hyaluronan mediated motility receptor)
- HAPLN3 (hyaluronan and proteoglycan link protein 3)
- STAB2 (stabilin 2)
- LAYN (layilin)
- HABP4 (hyaluronan binding protein 4)
- VCAN (versican)
- ICAM1 (intercellular adhesion molecule 1)
- HABP2 (hyaluronan binding protein 2)
- C1QBP (complement C1q binding protein)
- IMPG2 (interphotoreceptor matrix proteoglycan 2)
- HAPLN4 (hyaluronan and proteoglycan link protein 4)
